Galloway Mowat syndrome
Homo sapiens, DisGeNET, curated associations

UMLS: C0795949
Class: Disease or Syndrome

Associated genes (8):
- WDR73 (WD repeat domain 73): score 0.60; CTD, ORPHANET; 1 papers
- OSGEP (O-sialoglycoprotein endopeptidase): score 0.53; CTD, ORPHANET; 1 papers
- LAGE3 (L antigen family member 3): score 0.52; CTD, ORPHANET; 1 papers
- TPRKB (TP53RK binding protein): score 0.52; CTD, ORPHANET; 1 papers
- TP53RK (TP53 regulating kinase): score 0.52; CTD, ORPHANET; 1 papers
- WDR4 (WDR4 tRNA N7-guanosine methyltransferase non-catalytic subunit): score 0.31; ORPHANET; 1 papers
- NUP133 (nucleoporin 133): score 0.31; ORPHANET; 1 papers
- NUP107 (nucleoporin 107): score 0.31; ORPHANET; 1 papers
